# Chlorine

Organism: Homo sapiens
Source: Enrichr library PhenGenI Association 2021
Set type: genes mapped to variants associated with a trait
Resource: https://www.ncbi.nlm.nih.gov/gap/phegeni

Genes (55):
ACTBL2, ADCY8, AMY1C, ANO4, ATG3P1, AVEN, BOD1, CA6, CHRM5, CPEB4, DAOA-AS1, DLEU1, EFR3A, ELMO1, FAM135B, FRMD6-AS2, FTLP17, GADD45G, HMGN2P17, HNRNPA1L3, HSPE1P1, KCNJ16, KCNJ2-AS1, LINC01571, LINC02911,
LINGO2, LOC102724152, MACROD2, MAFB, MAPK10, MAST4, MIR3121, MIR3662, MIR9-3HG, MYB, NKAIN2, NUP153, OSTF1P1, PA2G4P6, PGAM1P1, PIGAP1, PPA2, RHCG, RNA5SP204, RPL7P45, SAMSN1, SASH1, SETP2, SLC29A1, TBX3,
TENM4, TET2, TLR4, TPT1P9, XPR1
